Organism: Caenorhabditis elegans
Source: Alliance of Genome Resources disease annotations
Evidence codes: IEA electronic annotation

Associated genes (1):
- unc-40 (Netrin receptor unc-40): implicated via orthology, IEA based on DCC (Hsa)

Disease: mirror movements 1
A congenital mirror movement disorder characterized by mirror movements and/or agenesis of the corpus callosum that has material basis in heterozygous mutation in the DCC gene on chromosome 18q21, with incomplete penetrance.
Identifier: DOID:0070636
Synonyms: BIMANUAL SYNERGIA; congenital mirror movements; DEVELOPMENTAL SPLIT BRAIN SYNDROME; MIRROR MOVEMENTS 1 AND/OR AGENESIS OF THE CORPUS CALLOSUM; MRMV1
Parent terms: is a autosomal dominant disease; is a congenital mirror movement disorder; is a Dyskinesias
